Organism: Saccharomyces cerevisiae S288C
Source: Gene Ontology annotations
Aspect: biological process
Evidence codes: IDA direct assay

Genes annotated directly (2):
- MGM1 (dynamin-related GTPase MGM1): involved in, IDA PMID:32041880
- VPS1 (dynamin-like GTPase VPS1): involved in, IDA PMID:20841380

GO term: membrane tubulation
A membrane organization process resulting in the formation of a tubular projection. This may face inwardly (as in tubular membrane invaginations) or outwardly (as in endosomal tubules).
Identifier: GO:0097749
Parent terms: is a membrane organization
